Organism: Homo sapiens
Source: miEAA, miRPathDB GO Cellular component mature

microRNAs (8):
hsa-miR-6735-3p, hsa-let-7b-5p, hsa-miR-4666a-5p, hsa-miR-5009-5p, hsa-miR-8058, hsa-miR-222-3p, hsa-miR-93-5p, hsa-miR-3179

microRNA set: fibrillar center
